Organism: Homo sapiens
Source: Gene Ontology annotations
Aspect: biological process
Evidence codes: IDA direct assay; IEA electronic annotation; ISS sequence or structural similarity

Genes annotated directly (7):
- CFL1 (cofilin 1): involved in, IEA
- MIR196A1 (microRNA 196a-1): involved in, IDA (occurs in endothelial cell of umbilical vein; part of cellular response to vascular endothelial growth factor stimulus) PMID:22773844
- ABI3 (ABI family member 3): involved in, ISS; IEA
- SLIT2 (slit guidance ligand 2): involved in, IDA PMID:16439689
- PLXNB3 (plexin B3): involved in, ISS; IEA
- HRG (histidine rich glycoprotein): involved in, IDA PMID:16489009
- MIR214 (microRNA 214): involved in, ISS (occurs in vascular associated smooth muscle cell)

GO term: negative regulation of lamellipodium assembly
Any process that decreases the rate, frequency or extent of the formation of a lamellipodium, a thin sheetlike extension of the surface of a migrating cell.
Identifier: GO:0010593
Parent terms: is a regulation of lamellipodium assembly; is a negative regulation of plasma membrane bounded cell projection assembly; is a negative regulation of lamellipodium organization
Regulates: negatively regulates lamellipodium assembly
